Structure: ventral body wall
Species: Mus musculus
Database: Alliance of Genome Resources curated wild-type expression
Identifier: EMAPA:37984
Parent terms: part of body wall
Aspect: anatomical structure

Genes expressed here (5):
- Cftr (CF transmembrane conductance regulator): (TS28, RNA in situ) PMID:26077908
- Chad (chondroadherin): (TS28, RNA in situ) PMID:26077908
- Foxa2 (forkhead box A2): (TS28, RNA in situ) PMID:26077908
- Gdf5 (growth differentiation factor 5): (TS28, RNA in situ) PMID:26077908
- Slc26a2 (solute carrier family 26 (sulfate transporter), member 2): (TS28, RNA in situ) PMID:26077908
